GO term: methylmalonate-semialdehyde dehydrogenase (acylating, NAD+) activity
Species: Mus musculus
Database: Gene Ontology annotations
Description: Catalysis of the reaction: 2-methyl-3-oxopropanoate + CoA + NAD+ = propanoyl-CoA + hydrogencarbonate + NADH + H+. Can also use malonate (3-oxopropanoate) as a substrate. The reaction occurs in two steps with the decarboxylation process preceding CoA-binding. Bicarbonate rather than CO2 is released as a final product.
Identifier: GO:0004491
Parent terms: is a oxidoreductase activity, acting on the aldehyde or oxo group of donors, NAD or NADP as acceptor
Aspect: molecular function
Evidence codes: IBA biological aspect of ancestor; IDA direct assay; IEA electronic annotation; ISO sequence orthology; ISS sequence or structural similarity

Genes annotated directly (1):
- Aldh6a1 (aldehyde dehydrogenase family 6, subfamily A1): enables, IDA (part of L-valine catabolic process) PMID:7527207; IEA; ISS; IBA; 1 more
